# MP_INCREASED_CIRCULATING_PARATHYROID_HORMONE_LEVEL

Organism: Mus musculus
Source: MSigDB 2026.2.Mm, Mammalian Phenotype Ontology

greater blood concentration of the hormone that regulates and maintains intracellular calcium levels in the body

Members (18):
Casr Cdc73 Clcn7 Cldn16 Col1a1 Cyp27b1 Dmp1 Gnas Il6st Phex Prkar1a Prlr Slc24a3 Smpd3 Snx10 Tfap2b Tmem174 Vdr

Exact source: MP:0002904
